GeneRIF Biological Term Annotations
Organism: Homo sapiens
Source: Harmonizome
Statements describing functions of genes distilled from biomedical publications

## hormoneii
Genes: GNRH1, GNRH2, LEP

## formylated
Genes: LYN, MTHFR, PDF

## multiplesystem
Genes: ATP13A2, C3, CFH, COQ2, TARDBP

## cdc20dependent
Genes: CDC20, MDC1

## factorpotent
Genes: ENG, PGF

## cdk2dependent
Genes: ATR, ATRIP, CDK2, CDKN1A, CDKN1B, SPDYA

## bcs1l
Genes: BCS1L, LETM1

## pathwayenhancing
Genes: CASP3, CASP8

## angiopathyrelated
Genes: APOE, APP

## ribonucleotides
Genes: POLE, POLG, POLL, POLM

## csh3
Genes: GRAP2, LCP2

## isthmic
Genes: EDNRA, EDNRB

## nerveevoked
Genes: KCNB2, KCNS3

## tremens
Genes: BDNF, CCKAR, DBH, GRIK3, SLC6A3

## cdk2independent
Genes: CCNE1, MCM5

## cdc42rac1par6
Genes: RHOA, SMURF1

## cdca
Genes: NR1H4, PRKCA, PTGS2, SLCO1B1, SLCO1B3, UGT1A3

## cd59c9
Genes: C9, CD59

## b1kb2
Genes: BDKRB1, BDKRB2

## skindamaging
Genes: IFNG, IL21

## glaucomaassociated
Genes: CYP1B1, MYOC, PTK2

## mir1282binding
Genes: ABCA1, ABCG1, MIR128-2, RXRA

## egfrassociated
Genes: BCL10, CARD10, EGF, EGFR, NFKB1

## sarcomaspecific
Genes: EWSR1, FLI1

## phosphatase1inhibitor2
Genes: ATP2A2, GSK3A, GSK3B, PPP1R2

## viiantithrombin
Genes: F7, SERPINC1

## cyp2c89
Genes: CYP2C8, CYP2C9, CYP3A4

## csclike
Genes: CCNG2, KDM1A, MIR1246, SOX2

## egfrptendriven
Genes: EGFR, ERBB2

## mir241foxm1
Genes: FOXM1, MIR24-1

